# mmu00565 Ether lipid metabolism

Organism: Mus musculus
Source: miEAA, miRWalk Pathways mature

microRNAs (20):
- mmu-miR-15a-5p
- mmu-miR-181a-5p
- mmu-miR-297a-5p
- mmu-miR-541-5p
- mmu-miR-26a-5p
- mmu-miR-9-5p
- mmu-miR-144-3p
- mmu-miR-136-5p
- mmu-miR-758-3p
- mmu-miR-149-5p
- mmu-miR-7b-5p
- mmu-miR-425-5p
- mmu-miR-340-5p
- mmu-miR-32-5p
- mmu-miR-301b-3p
- mmu-miR-219a-5p
- mmu-miR-19b-3p
- mmu-miR-24-3p
- mmu-miR-30e-5p
- mmu-miR-17-5p
